# phosphatidylcholine lysophospholipase A1 activity

Organism: Xenopus tropicalis
Source: Gene Ontology annotations
Aspect: molecular function
Evidence codes: IBA biological aspect of ancestor; IEA electronic annotation

Catalysis of the reaction: a 1-acyl-sn-glycero-3-phosphocholine + H2O = a fatty acid + H+ + sn-glycerol 3-phosphocholine.

Genes annotated directly (3):
- abhd4 (abhydrolase domain containing 4): enables, IBA
- gdpd1 (glycerophosphodiester phosphodiesterase domain containing 1): enables, IBA
- gdpd3 (glycerophosphodiester phosphodiesterase domain containing 3): enables, IBA

Genes annotated directly: enables, IEA (8):
- jmjd7-pla2g4b (JMJD7-PLA2G4B readthrough)
- lipc (lipase C, hepatic type)
- LOC101732808 (phospholipase B1, membrane-associated)
- LOC116408214 (patatin-like phospholipase domain-containing protein 7)
- pla2g4a (phospholipase A2 group IVA)
- pla2g4d (phospholipase A2 group IVD)
- pla2g4f (phospholipase A2 group IVF)
- pnpla7 (patatin-like phospholipase domain containing 7)

Genes annotated directly: enables, IEA; IBA (4):
enpp2 LOC100492667 plb1 pnpla6

Identifier: GO:0004622
Synonyms: phosphatidylcholine lysophospholipase A1-type activity
Parent terms: is a lysophospholipase A1 activity
